Fetal Development-L2-Liver-Stellate Cells
Homo sapiens, Enrichr library Azimuth 2023

Set type: marker genes of a cell type
Resource: https://azimuth.hubmapconsortium.org/

Genes (9):
HGF, HHIP, PTH1R, ALB, NR1H4, COLEC11, COLEC10, CCBE1, IGFBP3
